SUMO2
Homo sapiens, miEAA, miRTarBase mature

microRNAs (46):
- hsa-miR-6880-5p
- hsa-miR-6086
- hsa-miR-665
- hsa-miR-2054
- hsa-miR-3165
- hsa-miR-4320
- hsa-miR-208a-5p
- hsa-miR-129-5p
- hsa-miR-631
- hsa-miR-4263
- hsa-miR-6516-5p
- hsa-miR-1303
- hsa-miR-4664-3p
- hsa-miR-32-3p
- hsa-miR-4735-5p
- hsa-miR-8071
- hsa-miR-188-5p
- hsa-miR-186-5p
- hsa-miR-302d-5p
- hsa-let-7b-5p
- hsa-miR-455-3p
- hsa-miR-1203
- hsa-miR-6848-3p
- hsa-miR-6807-5p
- hsa-miR-3162-3p
- hsa-miR-377-5p
- hsa-miR-6499-3p
- hsa-miR-7847-3p
- hsa-miR-6866-3p
- hsa-miR-3661
- hsa-miR-580-3p
- hsa-miR-4328
- hsa-miR-619-3p
- hsa-miR-1244
- hsa-let-7e-3p
- hsa-miR-380-3p
- hsa-miR-576-5p
- hsa-miR-1228-3p
- hsa-miR-6843-3p
- hsa-miR-1265
- hsa-miR-4254
- hsa-miR-208b-5p
- hsa-miR-1180-3p
- hsa-miR-7977
- hsa-miR-4764-5p
- hsa-miR-302b-5p
